Compound: PD231720
Species: Homo sapiens
Database: Probes & Drugs

Targets (10):
- FTL (ferritin light chain): biochemical pActivity 4.9
- RORC (RAR related orphan receptor C): biochemical pActivity 4.45
- ALDH1A1 (aldehyde dehydrogenase 1 family member A1): biochemical pActivity 4.5
- LMNA (lamin A/C): biochemical pActivity 7.45
- THRB (thyroid hormone receptor beta): biochemical pActivity 5.5
- TGR: biochemical pActivity 4.3
- FFP: biochemical pActivity 4.35
- SMN1 (survival of motor neuron 1, telomeric): biochemical pActivity 5.35
- AMPC: biochemical pActivity 4.45
- MAPT (microtubule associated protein tau): biochemical pActivity 4.85
